Organism: Schizosaccharomyces pombe
Source: Gene Ontology annotations
Aspect: biological process
Evidence codes: IEA electronic annotation

Genes annotated directly (1):
- uve1 (endonuclease Uve1): involved in, IEA

Further genes annotated to more specific terms (18):
- ubc13 (ubiquitin-conjugating enzyme Ubc13)
- swi10 (DNA repair endonuclease non-catalytic (ERCC1) subunit Swi10)
- pcn1 (DNA polymerase delta processivity factor)
- rhp14 (DNA repair protein)
- hrq1 (RecQ type DNA helicase Hrq1)
- rfc3 (DNA replication factor C complex subunit Rfc3)
- rfc2 (DNA replication factor C complex subunit Rfc2)
- mgs1 (DNA replication ATPase)
- cdc6 (DNA-directed DNA polymerase delta Cdc6)
- cdm1 (DNA polymerase delta subunit Cdm1)
- rfc5 (DNA replication factor C complex subunit Rfc5)
- cdc1 (DNA-directed DNA polymerase delta subunit Cdc1)
- rfc4 (DNA replication factor C complex subunit Rfc4)
- cdc27 (DNA polymerase delta subunit Cdc27)
- rad2 (FEN-1 endonuclease Rad2)
- rfc1 (DNA replication factor C complex subunit Rfc1)
- rqh1 (RecQ type DNA helicase Rqh1)
- elg1 (DNA replication factor C complex subunit Elg1)

GO term: response to UV
Any process that results in a change in state or activity of a cell or an organism (in terms of movement, secretion, enzyme production, gene expression, etc.) as a result of an ultraviolet radiation (UV light) stimulus. Ultraviolet radiation is electromagnetic radiation with a wavelength in the range of 10 to 380 nanometers.
Identifier: GO:0009411
Synonyms: response to ultraviolet light stimulus; response to ultraviolet radiation stimulus; response to UV light stimulus; response to UV radiation stimulus
Parent terms: is a response to light stimulus
Child terms with annotated genes: cellular response to UV (19)
